# PMC2810662-gb-2009-10-11-r121-S6.XLSX-Sheet2-HOXA10 HOXA10

Organism: Homo sapiens
Source: Enrichr library Rummagene transcription factors
Set type: gene sets mined from supplementary tables of open-access papers
Resource: https://rummagene.com/

Genes (11):
BCL6, EGR2, ETS1, ID1, KLF4, MAFB, NFATC2, PPARG, PRDM1, SNAI3, SP1

Study: PMC2810662
